Organism: Rattus norvegicus
Source: Alliance of Genome Resources disease annotations
Evidence codes: IEA electronic annotation

Associated genes (1):
- Agbl5 (AGBL carboxypeptidase 5): implicated via orthology, IEA based on AGBL5 (Hsa)

Disease: retinitis pigmentosa 75
A retinitis pigmentosa that has material basis in mutation in the AGBL5 gene on chromosome 2p23.
Identifier: DOID:0110361
Synonyms: AGBL5-RELATED CONDITION; AGBL5-RELATED DISORDERS; RP75
Parent terms: is a autosomal recessive disease; is a retinitis pigmentosa
